GO term: xenobiotic export from cell
Species: Rattus norvegicus
Database: Gene Ontology annotations
Description: The directed movement of a xenobiotic from a cell, into the extracellular region. A xenobiotic is a compound foreign to the organism exposed to it. It may be synthesized by another organism (like ampicilin) or it can be a synthetic chemical.
Identifier: GO:0046618
Parent terms: is a xenobiotic transport; is a transmembrane transport; is a export from cell
Child terms with annotated genes: xenobiotic detoxification by transmembrane export across the plasma membrane (10)
Aspect: biological process
Evidence codes: IEA electronic annotation; IMP mutant phenotype; ISO sequence orthology; ISS sequence or structural similarity

Genes annotated directly (4):
- Abcc2 (ATP binding cassette subfamily C member 2): involved in, ISO
- Slco1b2 (solute carrier organic anion transporter family member 1B2): acts upstream of or within, ISO
- Abcb11 (ATP binding cassette subfamily B member 11): involved in, IMP PMID:18245269; ISS; ISO
- Abca3 (ATP binding cassette subfamily A member 3): involved in, ISS; IEA; ISO

Further genes annotated to more specific terms (9):
Abcc1, Abcb1a, Abcg2, Slc22a18, Slc17a3, Oscp1, Slc47a1, Ralbp1, Slc47a2
